Organism: Homo sapiens
Source: Enrichr library Rummagene transcription factors
Set type: gene sets mined from supplementary tables of open-access papers
Resource: https://rummagene.com/

Genes (100):
ACTG2 ACYP1 ANGPT2 ASB8 ASPN BAX BPNT1 C7 CA1 CARS1 CCN1 CD300A CEP43 CFDP1 CFH COL18A1 COL1A1 COL6A3 COPZ1 CRABP2 CYP1B1 DCUN1D3 DHCR24 DHDDS DUSP1
EGLN2 EIF4ENIF1 EMP3 ERCC3 EXOC7 F13A1 FBXL5 FBXO9 FMOD FOS FOXRED1 GOLM2 GPR19 GSK3A GYPA GYPB GYPE HDAC9 HIF3A IGF2 IMP4 INF2 ISLR ITIH2 KERA
LRRN1 LSM6 MAP3K13 MAT2A MCRS1 MMRN1 MTRR NARS1 NCOA5 NKIRAS1 OCIAD2 OGDH OGN OLFM2 OLFM4 PDXP POLR3D PPME1 PTEN PTPRA PXN RGS1 RPL11 RUSF1 SERPIND1
SERPINE1 SLC16A3 SLC25A19 SLC27A4 SLC6A13 SNN SNRPA SNRPB2 SNTB2 SPG7 STARD7 TCF7L1 TMEM116 TMEM161B TMEM45A TSLIG3A TTLL7 TUBGCP4 UBE2Q1 VAMP4 VPS37B ZFP36 ZMYM5 ZNF641 ZNRD2

Gene set: PMC6070530-41398 2018 200 MOESM3 ESM.xlsx-regional Cluster PFC-MSC-age-bin 5 MSC
Study: PMC6070530
